Organism: Candida albicans SC5314
Source: Gene Ontology annotations
Aspect: cellular component
Evidence codes: IBA biological aspect of ancestor

Genes annotated directly (1):
- LSC1 (succinate--CoA ligase (GDP-forming) subunit alpha): part of, IBA

GO term: succinate-CoA ligase complex (ADP-forming)
A heterodimeric enzyme complex, composed of an alpha and beta chain, most usually found in (but not limited to) bacteria. Functions in the TCA cycle, hydrolyzing succinyl-CoA into succinate and CoA, thereby forming ATP.
Identifier: GO:0009361
Synonyms: succinyl-CoA synthetase, ADP-forming
Parent terms: is a succinate-CoA ligase complex
